Gene list: down regulated in CV mutant compared to WT CV
Species: Homo sapiens
Database: Enrichr library Enrichr Users Contributed Lists 2020
Set type: gene lists contributed by users
Resource: https://maayanlab.cloud/Enrichr

Genes (434):
A1CF, AADAT, ABAT, ABCB11, ABCC4, ABCD1, ABCG5, ABCG8, ABHD3, ACAA1, ACACB, ACAD11, ACADL, ACBD4, ACBD7, ACER3, ACO1, ACOT8, ACOX1, ACOX3, ACOXL, ACSF2, ACSF3, ACSL5, ACSM3,
ADAMTSL4, ADH5, AGMAT, AGMO, AGPAT3, AHR, AHSG, AIFM3, AKAP7, ALDH1A2, AMDHD1, AMN, AMT, ANKRD9, ANKS4B, AOC1, APOM, APPL2, ARSA, AS3MT, ASRGL1, ATL2, ATP13A3, ATP7B, ATP8A1,
BCAP29, BDH1, BDH2, BHLHE40, BHLHE41, BLMH, C8B, C9, CD36, CDH17, CDHR2, CERK, CFL2, CFTR, CHN2, CHPT1, CIDEB, CLPTM1L, CMPK2, CNDP2, CNP, COMTD1, COX7A1, CP, CRYL1,
CTSH, CUBN, CYB5R2, CYP51A1, CYP7A1, CYP7B1, DAGLA, DBI, DCHS2, DCPS, DCXR, DDC, DDHD2, DECR2, DHCR24, DHRS1, DHRS7, DHRS7B, DHRS9, DHX58, DIO1, DISC1, DNAJB11, DNAJC22, DNAJC3,
DNPEP, DNPH1, DPYS, EBI3, EBP, EBPL, EDF1, EEPD1, EFR3A, EGR1, EHHADH, ELL3, ELOVL2, ENTPD8, EPHA5, EPHX1, EPS8L2, ESD, ESRRA, ETHE1, ETNPPL, EVI5, EXOC6, EXOSC1, F10,
FA2H, FABP2, FAM110D, FAM114A2, FAM151A, FAS, FDPS, FDX1, FDXACB1, FDXR, FGGY, FKBP11, FLVCR1, FOS, FOXQ1, GALM, GAMT, GATM, GC, GCKR, GDA, GDAP1, GDPD1, GFOD2, GFPT2,
GK5, GLA, GLDC, GNG2, GNPDA1, GOLT1A, GPR160, GUSB, GYS2, HAAO, HABP2, HACD2, HACL1, HACL2, HAO2, HDAC11, HGD, HHIPL1, HIP1, HMGCR, HNF4A, HOGA1, HSD17B8, HSD3B7, HTR4,
HYI, IDO2, IFI35, IFIH1, IGDCC4, IGFALS, IL20RA, IL4I1, INPP5A, INSIG1, IRF7, ISG15, ISOC2, ITIH2, KCNJ13, KCNK5, KDM6B, KHK, KIAA0408, KLB, KMO, KNG1, L2HGDH, LBH, LIPA,
LMBR1L, LONRF1, LRPAP1, LRRC59, LSS, LTA4H, MACROD1, MAMDC4, MASP2, MEST, MID1IP1, MMACHC, MMD, MOCS1, MOGAT1, MOGAT2, MOGS, MOSPD2, MSMO1, MSRB2, MTTP, MVK, MYO1D, MYO5B, NAMPT,
NAPEPLD, NDFIP2, NDRG2, NEDD9, NELFCD, NGEF, NIPA1, NIPSNAP1, NKPD1, NME4, NOS1, NR1D1, NR4A1, NUB1, NUDT7, OAT, OPLAH, ORMDL1, OSGIN1, OTUD4, PAOX, PARM1, PARP9, PCMT1, PCSK2,
PCSK5, PDE4A, PDIA2, PDIA5, PDILT, PDP1, PDZK1, PDZK1P1, PEBP1, PECR, PER2, PER3, PEX11A, PEX11G, PGM3, PGRMC2, PHPT1, PHYH, PIGN, PIPOX, PKLR, PLA2G12A, PLA2G12B, PLA2G1B, PLEKHA6,
PLP2, PLS1, PMM1, PNPO, PPP1R16A, PPP1R7, PPP2R5A, PRDX4, PRDX6, PRKDC, PRODH2, PRR7, PRUNE2, PSD2, PSMB10, PSMB8, PSME1, PSME2, PSMF1, PTER, PTPN6, PYGB, PYGL, PYROXD2, QPCT,
RAB1B, RAB1C, RAB42, RAB43, RBKS, RBP2, RENBP, RILP, RMDN2, RNF152, RNPEP, ROS1, RPN1, RSAD2, RUFY2, RXRG, SC5D, SCIN, SCPEP1, SCRN3, SDSL, SEC23B, SEC24D, SEPHS2, SERPIND1,
SERPING1, SESN3, SETBP1, SFMBT1, SGPL1, SGPP1, SH3BGRL, SH3BP2, SH3TC1, SIDT2, SLC10A2, SLC13A1, SLC13A2, SLC16A13, SLC19A3, SLC22A13, SLC22A14, SLC22A3, SLC23A1, SLC25A11, SLC25A27, SLC26A1, SLC27A4, SLC2A2, SLC30A4,
SLC31A1, SLC38A7, SLC39A10, SLC39A4, SLC39A8, SLC40A1, SLC52A3, SLC5A11, SLC5A12, SLC5A9, SLC7A7, SMPDL3B, SNRK, SNX13, SOD1, SORBS3, SORD, SPHK2, SPINK4, SPX, SQLE, SREBF1, SSH3, SST, STARD5,
STEAP3, STRA6, STX7, SUCLG2, SULT6B1, SUSD4, TAP1, TCEA3, TEP1, THNSL2, THOP1, TKFC, TLCD2, TM4SF4, TM4SF5, TM7SF2, TMCO1, TMEM106A, TMEM135, TMEM150B, TMEM220, TMEM236, TMEM37, TMEM64, TMEM86B,
TMEM98, TMIGD1, TMOD4, TMPRSS15, TPGS2, TREH, TRIM2, TRIQK, TSG101, TSKU, TTC13, TTC38, TTC7A, TTR, TXNDC17, TYRO3, UGDH, UGGT1, UQCRFS1, UQCRFS1P1, VIPR2, WSCD2, XAF1, XDH, XIRP1,
XKR9, XPC, XPNPEP1, XPNPEP2, XYLB, YDJC, YPEL3, ZNF827, ZZEF1
